# Pparg (peroxisome proliferator activated receptor gamma) (part 5 of 5)

Organism: Mus musculus
Source: TFLink, small- and large-scale evidence

Targets, continued:
Plekhg4, Fmo3, Tia1, Mapk1ip1l, Nrdc, Phkg1, Apol8, Fgf15, Gm7324, Or5v1, Zrsr2-ps1, Dmrta1, Lrp8, Gm5901, Mis18a, Ang, Sf3a3, Cox6a2, Ms4a18, Cyp3a57, Dnaaf10, Tstd3, Nudt14, Ighv1-80, Synj2,
Magt1, Hhat, Spc24, Tnfrsf13b, Chd1l, Kctd2, Rmi1, Itih5, Nfxl1, Gm20518, Ctdnep1, Osm, Ftsj3, Or2b11, Vmn2r16, Mterf4, Muc5b, Preb, Dock7, Ces3b, Cenpl, Oxr1, Nap1l1, Ccer1, Fundc2b,
Chmp1b2, Mmp25, Pnrc2, Bmp8b, Ccnl1, Abcg4, Ak3, Csf1, Slc25a51, Ugt1a2, Rps6ka4, Fbxw18, Cryab, Hacd1, Lcn6, Ppp1r16a, Kdr, Neu2, Fev, Slc25a27, Exosc8, Tbcel, Rrm2, Tmcc1, Wfdc15b,
Pold1, Nsmce4a, S1pr4, Pex6, Atp6v0c, Ndufs7, Zfp148, Prdm16, Amigo2, Disc1, Lmo3, Hacd2, Sdr42e1, Ptch1, Siglec15, Or6k2, Islr, Rpl10, Faf2, Fjx1, Gemin5, Cops7a, Sfrp1, Cdc37, Creld1,
Rps27a, Fam124b, Txndc11, Gnb5, Itgam, Tril, Arih2, Ermp1, Prkar1a, Zc3h12c, Togaram2, Dcun1d4, Col1a2, Tbc1d10b, Hspa1a, Nol11, Myo6, Ift70b, Cdc5l, Ptprf, Gykl1, Gtf2ird1, Oser1, Zbtb17, Tlx3,
Gpr165, Plscr2, Atg5lrt, Lamtor5, Prelid1, Nccrp1, Ca3, Cttnbp2, Pcca, Spem2, Ezr, Crygb, Clec3b, Or52s1, Pola1, Stpg1, Kat6a, Krt13, Gm3086, Timm17a, Pcbd1, Nudcd3, Reps1, Tlr4, Zfp764,
Eef1g, Mettl15, Mbd3, Cdk4, Gbp11, Gm28051, Mbl1, Sprr2j-ps, Clk4, Or5t17, Zfp467, Fbxo40, Def6, Wdr62, Pfn2, Sec14l1, Morc2a, Ogdh, Stk31, Mad1l1, Nmrk2, Cib1, Arglu1, Ptk7, Ehd3,
Smim14, Rnf125, Scyl3, Cngb3, Fkbp9, Grm8, Aicda, Spata20, Npas1, Itga2, Pdcl2, Akain1, Ube2g2, Pcdhb7, Fam43a, Glb1l2, Helz2, Nxf7, Gm42420, Pyroxd1, Upk3a, Abca8b, Rph3al, Ccs, Traf2,
Gm16968, Fcrlb, Nexmif, Abcb9, Mterf1b, Klk11, Tmem141, Nrde2, Klhdc1, Rbmx2, Mios, Hepacam2, Tm2d2, Ikbkb, Taf6, Heph, Sorbs1, Gpnmb, Tomm6, Armcx5, Chp2, Ms4a10, Kctd14, Mertk, Gm10160,
Nsfl1c, Csnk2a2, Tefm, Pigg, Mrps34, Proc, Sox1, Vps9d1, Dach1, Luzp2, Tmem229a, Ifnlr1, Mtmr12, Cdc42bpb, Ephb3, Ltb4r2, Mideas, Syne2, Tmigd3, Rnf213, Prdm4, Fam170b, Uap1l1, Ldlrad1, Slc10a3,
Mymk, Phlda3, Fbxw17, Ulk2, Sgsm2, Calm3, Alg2, Poglut2, Fance, Trim39, Fyb1, Prps1, Tbl1xr1, Wdr43, Cs, 4933411G06Rik, Or6y1, Rps2, Kat14, Spata22, Rab24, Gm1110, Cacng2, Rps16, Nabp2,
Cgref1, Or52n2, Myo1g, Canx, Prkg1, Hsf3, Eno3, Fbln5, Or4f60, Upk3b, Atn1, Chka, Tti1, C3ar1, Usp38, Thop1, Mrpl28, Or10ak14, 4930407I10Rik, Fnip2, Wdr25, Serpine2, Ttc13, Cldn34c1, Cd55,
Wdcp, Hnrnpll, Tnnc1, Tmprss11g, Meig1, Il31, Dnajc8, Nubp2, Apc2, Gpc3, Kras, Sel1l3, Clstn2, Gnpat, Kdelr2, Cfap298, Wif1, Cxcl2, Slc35h1, Rad23a, Ckap2, Nr4a1, Afdn, Serpina3a, Trim69,
Prkci, Gm11232, Frrs1l, Slco1a6, Umad1, Mboat1, Fam178b, Clec1b, Rnf148, Kif19a, Dlx5, Zfp1008, Erbb4, Epb41l4a, Mrps9, Ppp4r3b, Vasn, Ubp1, Vstm2l, Poldip3, Crtc1, Pcdh10, Ccdc127, Cfap77, Lrrc7,
Enpep, Jam2, Or52u1, Bcl2l2, Fbxw22, Mosmo, Trgj2, Ttbk2, Gpr137, Chmp2a, Wtip, Lrp1b, Mtfmt, Gng8, Csrp2, Uba52, Fermt3, Zfp597, Gripap1, Tbc1d4, 9930111J21Rik2, Grhl1, Zfp623, Stac3, Skic3,
Ccdc184, Mier2, Rhbdl1, Hmox1, Elovl5, Topaz1, Htra4, Zzef1, Il19, Tppp2, Iapp, Flot1, Sh3bp2, Rnh1, Ank2, Sval1, Stmn1, Ca11, Lclat1, 4930518I15Rik, Hecw2, Oas2, Gmnn, Prss52, Poln,
Hspa2, Ryk, Ccr6, Pmpca, Myo7b, Nkap, Il15, Krt40, Ube2k, Pigs, Baiap2l1, Fer1l4, St7l, Lysmd4, Gm17349, Cbr1, Gstt3, Slc66a1, Lpcat4, Camkk2, Tnfaip2, Tprg1l, Nrgn, Cpne9, Dexi,
Rp2, Acyp2, Ighv8-8, Lrrc9, Adprm, Abr, Dnajc9, Ctns, Sestd1, Pcdh1, Eif1ax, Kin, Xtbd1, Psca, Parl, Jcad, Galnt2, 4930503L19Rik, Sbk1, Gigyf1, 1700009N14Rik, Zfp109, Hars1, Gtf3c6, Kbtbd6,
A3galt2, Sfmbt2, Wapl, Sult1e1, Safb2, Mcu, Gm11060, Krtap4-24, Klhl5, Retnlg, Zranb2, Slc26a2, Pnmt, Sf3b6, Ppip5k2, Rnf145, Tmem220, Cavin1, Ssr2, Tmprss11f, B3gat1, Cracd, Dnase1, Cldn13, D6Ertd527e,
Pagr1a, Pias3, Tmem120a, Htatip2, Dlg2, Rala, Brsk2, Sct, Or13l2, Mrpl39, Or10k2, BC106179, Ntan1, Gmppa, Slc11a1, H2ac18, Tlr13, Jakmip2, Cntfr, Rock2, Ankrd65, Trpv4, Cd247, Hspa5, Itga8,
Mettl4, Gm28374, Daam2, Selenov, Boc, Tyw5, Ankrd24, Cyth4, Bphl, Or6n2, Mrrf, Mlip, Gfm1, 4933430I17Rik, Rgn, Las1l, Ajm1, Srms, Snrnp27, 4932415D10Rik, Gtpbp3, Hap1, Hspa12b, Eed, Actrt2,
Tll2, Maoa, Ccdc202, Itgb8, Snx1, Slc9a4, Hephl1, Racgap1, Enam, Zmym2, Nlrc5, Plxna2, Cpeb3, Cmpk1, Nmd3, Gfm2, Gm10842, Klra7, Exosc4, Asb4, Slc41a1, Mterf2, Zfp7, Usp20, Rbm18,
Tnk2, Onecut3, Sh3rf2, Map1b, Taf5l, Ighj1, Atf1, Col1a1, Ube2g1, Polq, Smg6, Trem2, S100a9, Kif2c, Cntln, Slc30a6, Ighv3-6, Lypla2, Akr1b7, Itgb6, Smco3, Serac1, Mt-Cyb, Gigyf2, Cby3,
Or12e13, Csf2rb, Ubxn6, Fam169a, 2900026A02Rik, Fa2h, Cyp2j12, Vmn2r103, Slco1b2, Ptch2, Abhd15, Cacna2d2, Tcl1, Camsap3, Zc2hc1b, Fn3k, Mfn2, Kcnh3, Kctd6, Dhx34, Btnl1, Aldh3b3, Cav3, Ccno, Gm11114,
Igf2, Tfpi, Tspan33, Tppp3, Myo1b, Or51q1c, Ccdc126, Zfp612, Cacng6, Elobl, Tshb, Cnr1, Ythdf2, Tnk1, Praf2, Prkra, Hsd17b8, Arf6, Polr3k, Morc4, Cybb, Fam98a, Eif2ak4, Pdzk1, Cst8,
Bcl2, Plpp5, Nova1, Nsun2, Nol8, Tmem65, Cd46, Map2k5, Zdhhc20, Rad51b, Septin14, Dgke, Pip5k1b, Rhpn1, Col24a1, Kif5a, Obp2b, Pmm2, Megf11, Slc44a4, Supt20, Lrrc56, Arrdc3, Wnk3, Rpl15,
Enah, Sigirr, Dnai3, Lactbl1, Frg2f1, Cdc123, Insyn2b, Ipo8, Tango6, Atr, Sh3bgrl3, Ccdc190, Limd2, Tmem273, Csnk2a1, Tmem132a, H2-T13, Isl2, Pex5l, Syt14, Unc93b1, Gm29394, Or8k3, Twf1, Nrp2,
Bmpr2, Adgra3, Dimt1, Pax3, Gm17268, Inpp4b, Ppp1r12c, Slc9c1, Rpl35, Sstr1, Rassf9, Slc37a2, Trbv13-1, Hs2st1, Smim10l2a, Asphd1, Sun2, Ppif, Gm6793, Pou3f3, Tecpr2, B430305J03Rik, Omp, Lcp2, Slit3,
Kif3a, Cdh24, Sqor, Des, Mst1, Hmga2, Pcmtd2, Fubp3, Lrr1, Lnpep, Rmdn1, Pate2, Cimap3, Il1a, Mras, Adam22, Tex26, Diaph2, Tunar, Farsa, Tfdp1, Dpf1, Phospho2, Fbxw9, Vkorc1l1,
Kcnj10, Col23a1, Ippk, Lrwd1, Sys1, Sirpb1b, Scap, Dnaja3, Cmtm1, Kif1b, Stimate, Chst11, Sox18, Slc2a13, Mpped2, Gcsam, A830005F24Rik, Gm5468, Colec10, Stx5a, Kdm4c, Cenpq, Arl5a, Disp3, Lonp1,
Kbtbd3, Smim31, Slc30a4, Arsb, Arhgef26, Tpx2, P2ry1, Sh2d5, Gimap3, Rab3ip, Ano1, Dnmt1, Noxa1, Igf1r, Csrnp3, Zfp668, Psmd6, Npat, Micos10, Gm3625, Arhgef17, Zfp113, H2bc7, Inpp5k, BC049762,
Sln, Pdpn, Nlrp12, Iqsec2, Eif2a, Fbxl18, Fancd2os, Rnf208, S100a8, Gcn1, Znrf1, C1qbp, Ets1, Gnal, Lgals3bp, Dnajc5, Trpc1, Tpbgl, Fam168a, Arl9, Rnf144a, Thpo, Gm10384, Spmip6, Mxd3,
Arl6, Vinac1, Kbtbd13, Irs3, Gm28305, Il12b, Rpl7a, Gadl1, Zfp558, Abca12, Frmd6, Ptx4, Echdc1, Snai3, Ido2, Apbb1, S100a11, Mecr, Ckb, Or8g32, Tmub2, Cep126, Cog8, Fbxl7, Arhgap24,
Helq, Upk1a, Cacybp, Wdr70, Aldoa, Gsk3a, Ctrc, Piga, Rcn1, Ebf3, Hjurp, Ing2, Mapk4, Gpat4, Tes, Slc27a4, Pi4ka, Gm19426, Trpm7, Gak, Tle6, Cdk12, Cilp, Cetn4, Ascc3,
Rc3h2, Sorbs2, Nlgn1, Prss56, Kif11, Crhr2, Msl3l2, Tnpo3, Sigmar1, Abhd8, Palmd, Pln, Plpp4, Tmem63a, Slit1, Vdac1, Hsd17b6, Cry1, Nup160, Ift46, Stard13, Tspan2, Cbln4, Cfap210, Pear1,
Dcdc2b, Or6d13, Tent4a, Rnf186, Garin4, Chadl, Neurod2, Gbp8, Septin4, Ntrk1, Smtnl1, Scnm1, Mau2, Pnrc1, Lonrf1, Crebrf, Bsg, St6gal1, Cited4, Pax2, Slamf6, Cyp4f18, Zfp74, Or51b4, Mmp1a,
Csnk1e, Mdm2, Slco2b1, Sucla2, Lrrtm2, Sspo, Traj33, Ckap5, Pde9a, Tle2, Cln8, Zfp853, Aox3, Sorl1, Zfp787, Top3b, Zfp644, Mindy4b-ps, Klhl38, Tmem100, Tapt1, Golph3l, Igkv12-38, Trappc8, Aqp2,
Pabpn1, Nmnat2, Ceacam9, Gm5600, Cog7, H1f10, Lrrfip1, Eif2b2, Adora2b, Pcyox1, Rnf139, Wwp2, Lhcgr, Ly96, Mindy1, Ly6g6c, Sars1, Ncapg2, Ttll3, Shh, Phip, Gimap4, Tufm, Sfxn5, Chchd2,
Gstp1, Tmem178, Inafm2, Sdccag8, Gsdmc, Cyp2f2, Fabp5, Zic5, Bsnd, Sf3b1, Psmc1, Foxi1, Cwf19l2, Hmgcll1, Ctnnal1, Nkx6-3, Lrrc41, Ang4, Dsc2, Nptx1, Zfp820, Atxn7l1, Zfp616, Scimp, Spns1,
Manba, Wnk2, Dctn4, Zfp811, Ltbp4, Hexa, Nfam1, Fgfrl1, Amer2, Abcc3, Chordc1, Als2cl, Krt5, Capza1, Samd9l, Lgals8, Prop1, Mrps23, Dpm1, Scn10a, Tmem92, Adad2, Odad4, Nudcd2, Aup1,
Iyd, Slc7a11, Kif18b, Slc27a6, Usp28, Skp1, Eif3h, Gars1, Gc, Afmid, Snrnp35, Gm6899, L3mbtl1, Jund, Arhgap1, Trim45, Zbtb46, Capn8, Anxa9, Traj4, Dicer1, Rnft1, Etl4, Rnpepl1, Txlnb,
Rnf31, Greb1l, Gm14496, Ddo, Hsd17b2, Clca4b, Sptlc2, Glrx5, Gne, Kremen2, Cyp1a2, Rps21, Trp53inp1, Cul2, Ppil3, Smbd1, Adh1, Npy1r, Sema3c, Fam171a1, Pon3, Vit, Ube2w, Vars1, Glp2r,
Hoxd9, Kti12, Cfap410, Sh2d6, Slc6a19, Med15, Slc30a3, Clvs2, Tada2a, Cd34, Myof, Mfsd8, Ifna1, Slc25a13, Apoo, Gpx1, Rad21, Med27, Rcc1, Hspb6, Cyp26c1, Stbd1, Aifm2, Mmadhc, Cfp,
Srsf7, Hexim2, Or9a2, Bdp1, Exo1, Acte1, Engase, Psapl1, Tmem59l, Net1, Rskr, Slc27a2, Ror1, Fer1l5, Chrdl1, Dusp10, Ankrd50, Anapc15-ps, Bmx, Rnf34, Tex264, Ankrd23, Cfap44, Clptm1l, Mtf2,
Zbtb1, Cyld, Oip5, Rhobtb1, Papln, Vwa5b1, Zfp354a, Nt5dc3, Csgalnact2, Slc25a48, Or9s23, Cldn3, Zfp703, Gja8, Impact, Fbxo6, Rps6kl1, Zfp947, Synpo2, Ncdn, Fryl, Smg1, Krtap10-21, Gm5141, Tbc1d19,
Gsdmd, Kank2, Hfm1, Rnf4, Smyd2, Ahnak2, Acat1, Abhd2, Foxa3, Lig3, Krt83, Pld4, Tvp23b, Plod3, Ntn5, AAdacl4fm3, Slc25a32, Evi5, Uqcr11, Plp1, Krt18, Rap1gap, Pcbp1, Pld6, Penk,
Rasgrf2, Impdh2, Cacul1, Nps, Septin7, Skic8, Thap1, Cym, Gria2, Atg10, Scamp1, Aadacl3, Ighv10-3, Map2, Suz12, Nrxn3, Card6, Stk32c, Fam227a, Mrnip, Nubp1, Adgrf1, Colgalt2, Chchd2l2, Alg3,
Rnf170, Prdm5, Fsip2, Rinl, Slc5a8, Nsl1, Sytl3, Hsd17b11, Nup188, Chrnb1, Ccdc86, Sin3b, Mbtd1, Zdbf2, Pde6c, Traf3, Lrrc34, Zfp663, Sumf2, Tmem150c, Lepr, Calr3, Pdzd7, Rps6, Pcyt2,
Bmp4, Ccl2, Vcpkmt, Osgepl1, Rab37, Ptk2, Hps5, U2af1, Svs6, Eloa, Zfp804a, Kcnh6, Gpr34, Ucp3, Mthfd2l, Mafg, Ubox5, Aipl1, Or4e5, Abhd17c, Adm, Hnrnpa2b1, Rps25, Srgap2, 1700102P08Rik,
Pdzrn3, Tuba3a, Arsg, Phf8, Letmd1, Txlna, Grid2, Gm11983, Nthl1, Herc6, Cxcr1, Irx3, Gatd1, Lrp10, Cst6, Or14a258, Tmem97, Dnaaf6, Layn, Ost4, Hormad2, Tigd2, Cyp2c23, Vav3, Ighv8-11,
Slc17a6, Trim31, Tmem38a, Prkag2, Cacna1i, Bloc1s3, Tnp2, Gatad1, Ighv1-69, Slc5a9, Upp2, Ccdc120, Fbxo21, Sp2, Meak7, Gm20604, Tlr2, Phf20, Exoc8, Gask1b, Olig3, Pla2g4a, Gm11149, Nomo1, Thbs3,
Alpl, Usp5, Nus1, Pou2af3, Mb21d2, Vcf1, Gclc, Gm10778, Rtl4, Pheta2, Vav2, Magea10, Txnip, Serinc1, Zfp60, Tgm1, Brsk1, Enthd1, Aars2, Ctsf, Uap1, Scamp3, Slamf1, Tymp, Adap1,
Erlec1, Vamp2, Rrbp1, H2ac12, Ermardl1, Ranbp2, Slc30a8, Clec4e, Fcrl5, Galnt9, Gm8206, Ugt1a6b, Fhl1, Mylip, Sec14l2, Sidt1, Ntpcr, Tram2, Rpgrip1l, Mc3r, Npsr1, Ube2d1, Rdh1, Wdr86, Fam107b,
Emilin1, Scmh1, Dennd1a, Ubxn7, Pfdn1, Dctd, Dcun1d1, Ap5z1, Numa1, Drd4, Reep1, Ddb2, Pls3, Golm2, Mrm2, Rab18, Pmm1, Smlr1, Slc25a46, Dnaja2, Rbbp5, Spsb4, Lrat, Slc38a3, Utp14b,
Mettl14, Rbp3, Wnt3, Dhx32, Fads2, Armc9, Ankrd16, Bpifa6, Ift54, Tshr, Ccdc39, Traj13, Aldh3a1, Sema5a, Hhip, Hoxc10, Zmat4, Dnpep, Lhx6, Homez, Fkbp1b, Slc22a5, Ddx39a, Nipal1, Hrc,
2310022A10Rik, Ccdc50, Fndc7, Aadac, Zscan10, Gm2a, Gsap, Podnl1, Ric3, Clint1, Slc30a9, Gosr2, Snn, Cacna1d, Gfra4, Prss30, Abcb10, Usp42, Fbl, Cyp4a12b, Atraid, C9, Prmt7, Slc24a5, Tac1,
Gan, Rasl10b, Gba1, Slc9a3, Scaf4, Tns2, Cyp2d22, Hivep2, Lrrc69, Hk1, Cmtm7, Hmg20a, Anks1b, Prr11, Pigx, Thrsp, Trim9, Col4a4, Ltbp1, Mpig6b, Sphk2, Hpgds, Ccr7, Slc35e1, Lrrc45,
Pdzd2, Myo1h, Itgb1bp2, Dmac2, Col5a1, Nkapl, Gm19345, Fscn2, Or1e23, BC029722, Hmg20b, Bmp3, Slc9a1, Dnase1l2, Rad1, Trappc4, Emc8, Arl1, Heatr1, Grm7, Rell2, Rps20, Stk4, Tssk3, Hk2,
Tfdp2, Egr2, Gna14, Spata21, Myo3a, Rbm34, Zeb2, Plcxd3, Igkv1-122, Il2rg, Lsm5, Hcst, Arhgap33, Cyb5r3, Prr14, Rmc1, Atxn7l3, Cdk18, Gm20458, H2-Q6, Fam117b, Fhod3, Mrps27, Tas2r4, Tpbg,
Pfkfb4, Atp7b, Or10ad1b, Aifm3, Amph, Pfkp, Grm5, Trnt1, Zfp738, H2bc14, Trp53rkb, Usp37, Ltn1, Frmd3, Smc6, Lefty1, Map9, Tab1, Cnot3, Ugt3a2, Psmd3, Zfp872, Gm17571, Rit1, Zfp36l1,
Zfp961, Ipp, Rabif, Rab1b, Mmp9, Foxred2, Asgr2, Arvcf, Tiam2, Cct5, Gm5150, Htr3a, Spata4, Sft2d1, A530016L24Rik, Gpr25, Akap1, Myadml2, Slc6a20a, 5430401F13Rik, Zfp830, Tsc22d2, Gbp6, Dgkk, Adam2,
Gpatch2, Mon1b, Cdhr5, S100a2, Gna12, Ins1, Sox7, Polr3gl, Erlin2, Iqub, Tep1, Uhrf2, Or5b112, Nr1h5, Gm12695, Sbno1, Tmem91, Nherf4, Virma, Galk1, Tuba1b, Ccng2, Col5a3, Aplnr, Them4,
Defb42, Slc23a1, Slc48a1, Ccn6, Veph1, Tmem143, Or5b96, Rbm4, Jtb, Ik, Tcf12, Fbxl17, Phldb1, Pi4k2b, Pramel24, Pag1, Rpl27a, Hltf, Kif9, Lcor, Ptger4, Ccdc185, Retn, Espn, Fosl1,
Slu7, Cd79b, Rnf32, Gm21985, Zfp821, Psmb5, H2-K1, Adam1b, Tcp11, Adora1, Lrrk1, Tex50, Acsbg3, Acad8, Rrp15, Or4d1, Epha1, Setmar, Grin3b, Slc17a3, Slc15a5, Gabra5, Prss38, Lzts2, Wfdc5,
Senp3, Amer1, Or8c20, Chst15, Raet1e, Mlc1, Ccdc68, Iho1, Megf6, Ngb, Kifbp, Col7a1, Cers1, Sec24b, Sgms1, Ptpn6, Necab2, Kdm3a, Hoxd12, Ogn, Tex44, Pbld1, Usp35, Ctsh, Kcns1,
Baz1a, Sfxn2, P2rx3, Lamp2, Hbp1, Pbrm1, Acsm2, Csf2, Fbxo15, Rnf215, Pds5b, Or10d1b, Gm29133, Supt4a, Skint4, Plekhg3, Ube2l3, Lrrc14b, Lect2, Slc25a12, Slc28a3, Naa10, Ccdc47, Tmem179, Or8b52,
Gltp, Rex1bd, Myod1, Sfxn4, Dok4, Slc17a5, Pald1, Vmn1r31, Thrap3, Nipal2, Ska1, Zbtb16, Arid3a, Mcat, Ppm1e, Trdmt1, Tmem248, Fcgr4, Hoxc8, Inka1, Galnt3, Adnp2, Kbtbd4, Or5b122, E230025N22Rik,
Gp1ba, Or10a4, Slc2a9, Il1f9, Ankmy1, Krtap31-1, Pitx2, Mrps30, Ifi27, Pik3r5, C1qtnf12, Slc35g2, Taf1b, Zfp273, Tspan1, Mtmr1, Sbno2, Pcdhgb7, Echdc3, Atp6v1b1, Myl12b, Aktip, Bcl7a, Itih1, Spty2d1,
Lrfn3, Tas2r143, Gpr176, Nlrc4, Chpf, Supt7l, Or2ag20, Olfml2b, Errfi1, Apoc3, Arnt2, Adamts20, Bltp1, Sbf1, Ppm1m, Trarg1, Pcdhgc5, Or1j14, Slc39a10, Wdpcp, Foxh1, Mto1, Cndp2, Or4f14, Hectd2,
Tcaf1, Hmgxb4, Trmt61a, Rpl17, Rpain, Pygo2, Otud3, Mrgpra1, Trub1, Or1o3, Ca12, Dazl, Smarcad1, Or2i1, Cebpg, Gm10563, Fosb, Spata17, Nme7, Itga11, Gm6658, Lamtor1, Prol1, Pole2, Ttc7,
Gcfc2, Gm10190, Ccl4, Lilrb4b, BC016579, Lpcat2b, Zc3h8, Unc93a2, Shprh, Klhdc3, Gm10719, Zfp207, Spp1, Fignl1, Cand1, Myom3, Aebp1, Socs1, Gclm, Cpsf2, Tmem37, Serpina1a, Ptms, Grhl2, Gpank1,
Wdr46, 8030441M13Rik, Cbx6, Snx4, Zfp661, Serpina3i, Kif1a, Gpha2, Mmp13, Tcfl5, Adamts8, Tspan12, Mastl, Eef1akmt3, Abt1, Cabcoco1, Rps24, Il20rb, Gjb3, Nemp1, Apoh, Clic1, Trpm1, Pcsk6, Mlph,
Auts2, Dync1li1, Rigi, Twnk, Fut10, 2410002F23Rik, Gm10337, Slc7a6, Gxylt2, Pde4a, Matr3, Lgals1, Ifi27l2b, Hsd3b4, Cct6b, Rassf1, Eif1a, Agpat1, Appbp2, Csk, Gabra1, Nudt4, Vwde, Tln1, Ado,
Or1o2, Foxo4, AI987944, Akap13, Gm20662, Nckap1, Pmf1, Arhgap19, Ifngr1, Nhsl1, Cidec, Mx1, Mlkl, Gm4707, Pcdhb9, Slc16a3, Snx7, Plekhg5, Nfya, Cnga1, Il18r1, Cast, Trav23, Or51a7, Prnp,
Gpr15lg, Ctbs, Ppp1r13b, Sptan1, Ppl, Tmbim6, Tmem232, Tg, Zfp235, Cbfa2t2, Dock2, AW146154, Or13a22, Slc38a8, Cnn3, Fmnl1, Ssxb8, Tenm4, Becn1, Ebf1, Camkv, Marchf10, Hsd11b1, Myo9a, Zfp715,
Flcn, Trps1, Hsd3b2, Casp16, Or55b3, Tmem182, Egfl6, Teddm2, Ndufaf6, Chmp3, Jade2, Zfp87, Iglc2, Myo1c, Zfp142, Lmntd1, Dusp15, Tjap1, Mylk, Vmn2r71, Lcmt1, Gnptg, Porcn, Slc35f6, Rmnd1,
Csf1r, Eif1ad, Nanog, Snx10, Snrpn, Ccdc42, Chrm5, Slc28a2, Pxmp2, Slc47a1, Fas, Taar6, Srpk2, Padi1, Rpl34, Or5k8, Tmem63b, Ddx52, Panx2, Limd1, Lair1, Reep3, Phxr4, Slamf8, Pgm2l1,
Or8b37, Entr1, Mmp17, Or10ah1-ps1, Taf10, Smim33, C4bp, Ehbp1l1, Gm94, Mdh1b, Tmem175, Sufu, Wdr74, Spryd7, Ric8b, Trmt44, Tmc6, Myo15b, Efemp1, Pikfyve, Gm11042, L3mbtl3, Trappc6b, Msantd4, Anapc1,
Zfp53, D130052B06Rik, Nr2c2ap, Parp4, Rffl, Ddx21, Tmem41a, Cyp1b1, Nbr1, Hcn3, Rrh, Heyl, Syvn1, Ficd, Ftcd, Setd3, Msl1, Astl, Cdh23, Tm9sf4, Pomt2, Upb1, Cyp2t4, Tomm5, Pdcd2,
Ankrd63, Acsf2, Fer1l6, Adgrb2, Isoc2a, Paxip1, Klf5, Rab33b, Tmem45a, Or2h1b, Eml3, Ark2c, Ltv1, Dlx3, Rmp64, Ccdc181, Erich6, Mfsd12, Tfap2c, Espnl, Or5d18, Rps29, Lrrc37, Btg3, Vps39,
Or5m5, Kdm1a, Slc4a8, Ap4s1, Cdt1, Ppme1, Atp9b, Rap1a, Pudp, Cimip2a, Elac2, Ugt3a1, Gimap1, Zfyve1, Nostrin, Clec4a2, Ifit1, Sh3bp5l, Nisch, Ankrd40cl, Hibadh, Taok1, Mrpl16, Hypk, Ptbp1,
Gpr137c, Or10ad1c, Macir, Prrc2a, Brca2, Spdya, Tmem132e, Impdh1, S1pr2, Acp5, U2af1l4, Sumf1, Defb19, Cntf, Degs1, Scgb1c1, Mki67, Fam50a, Cad, Pcdhb18, Ppp1r1b, S100b, Traj11, Mrap, Kat6b,
Ano8, Tmem204, Abca15, Rxra, Defb23, Hnrnpf, Gm43302, Afap1, Trim59, Fibp, Tfg, Zfp78, Prcd, Pick1, Map7d2, Pex19, Klk1b22, Atp4a, Trpc5os, Pabir1, F830045P16Rik, Ptprq, Schip1, Smad5, Med11,
Raph1, Itfg2, Smim11, Sf3a1, Grcc10, S100a13, Dhcr7, Dner, Suco, Thap3, Ssmem1, Psg20, Ptpn11, Gpcpd1, Spidr, Ints2, Pik3cb, Pabpc4l, 4930444P10Rik, Rpl23, Cd7, Man1b1, Rapgef5, Magee1, Cyp2c39,
Or2y1e, Timp4, Ggt5, Adam15, Gm5916, Depdc1a, Pgs1, B3gnt2, Obp2a, Pecam1, Dnajc5b, Gm42421, Flrt3, Flt1, Atp1b1, Efhc1, Scly, Apom, Fhdc1, Chst3, Tlr3, Kirrel1, Rab23, Gucd1, Zcchc9,
Zdhhc24, Usp32, Foxj2, Ramac, Prex1, Slc37a3, Dpysl3, Klrb1c, Acot5, Ythdc1, Fndc1, Rhoa, Or8g26, Trap1, Hsf2bp, Elp2, Eif2s1, Bfar, Tuba4a, Syt12, Tmx3, Fmo4, Atp6v0a4, Pxdn, Pdrg1,
Drg2, Cep55, Rflnb, Tmem39b, Cyp27a1, Hivep3, Slc36a3, Ms4a8a, Larp1, Or51f1, Slc16a9, Foxe3, Krr1, Synrg, Gm13199, Rrad, Hspa8, Gnl3l, Gm10735, Angptl6, Taok2, C2cd2l, Iglon5, Lrrtm1, Sync,
AY074887, Ivns1abp, Arhgap8, Hgsnat, Tshz1, Zfp128, Zfp39, Otud6a, Pgm2, Ghrh, Nagk, Nras, Atp5mk, Phyhipl, Shcbp1l, Repin1, Ripk2, Lztfl1, H1f4, Ahctf1, Mpv17l2, Ldhc, Gm1553, 2310033P09Rik, Txndc17,
Larp1b, Prickle2, Ccdc88a, Arhgef19, Orc2, Nos2, Mrps31, Sv2b, Gm21983, Taf5, Morf4l1, Ldah, H2-D1, Commd6, Snip1, Phf21a, Chic1, Dcakd, Ly6g6g, Tarm1, Gsta1, Pnpla5, Cmklr1, Hoxa6, Ankrd22,
Dars2, Rab22a, Grk6, Ecrg4, Dnajb9, Tubb3, Hoxd8, Diaph3, Usp49, Qrsl1, Cys1, Prkcz, Ddx41, Drc3, Capzb, Rbfa, Snta1, Tmem179b, Tnf, Cnih1, Rsph3a, Gga3, Gm15217, Apobec1, Pmp22,
Gpatch3, Tnik, Pcdha2, Opcml, Wdr55, Or14a260, Isg20, Mylk3, Zfp697, Mob4, LTO1, Casp12, Serinc4, Muc2, Or5b101, Sstr3, Sprr2f, Fpgt, Tmbim4, Uba7, Map1s, Abca2, Cdk5rap1, Camsap2, Padi4,
2310009B15Rik, Tnc, Ablim2, Cldnd1, Syt7, Nr6a1, Tmc1, Colgalt1, Pkdcc, Agbl1, Pou4f1, Igkv4-72, Gjd3, Slc25a41, Atf7ip, Cbr4, Tmem87a, AY761185, Zdhhc17, Ubald2, Rack1, Scn1a, Ppp1r14a, Diras2, Fkbp6,
Inhca, Adam33, Gps2, Akr1c19, Kif1c, Rap1gds1, Spam1, Xpnpep3, Msh3, Slc35a1, Depdc1b, Slc49a3, Pak3, Arhgef28, Dele1, Cxcl9, Fbxo8, Pcdha12, Slc45a1, Plpp3, Snrpc, Vmn2r76, Phf11, Pomk, Gm10722,
Mtfr2, Lefty2, Aloxe3, Slain1, Gm49342, Nop10, 6430548M08Rik, Rubcnl, Fam199x, 4933427D14Rik, Stxbp4, Got1l1, Rgma, Rundc3b, Zbtb47, Fam174c, Rslcan18, Ttc22, Lhx4, Klhl13, Vmn2r61, Mtmr10, Cacnb1, Pcdh11x, Trp73,
Phtf2, Igkv1-88, Bik, Dclre1a, Omt2a, Ankrd60, Tinf2, Ctu2, Fam170a, Tubb6, Ssu72, Bank1, Dok7, Tmem176a, Sult2a4, Casz1, Krtcap3, Tigd5, Cldn16, Atp5pd, Wnt1, Kdm5d, Dnttip1, Neurog1, Chl1,
Tlcd4, Selenoh, Otc, Pkn1, Zfp941, Ppfia2, Pam, Fchsd1, Aldob, Glud1, Mok, Zbtb8os, Eps15, Syt2, Abcd3, Hvcn1, Hspa1b, Dip2b, Gpr35, Ostm1, Ap3d1, Tdp1, Adamts14, Zwint, Ift20,
Lcmt2, Inpp5e, Lrrc3c, Rab21, Cog4, Gphr, Igkv1-132, Kprp, Arfgef1, Timm8b, Mbtps1, Prx, Aldh5a1, Actb, Ssrp1, Suds3, Micall2, Or52r1, Tbc1d8b, Or8b46, Sclt1, Gm3371, Cox18, Lce1k, Atp5mc3,
Map7d3, Dynlt2b, Ube2m, Klhl1, Gsr, Spocd1, Tiprl, Dock9, Cep295nl, Tpcn1, Rasgef1c, Cd48, Flnb, Mrpl35, Eps8l2, Xkr7, Gad1, Plk2, Slc10a5, Socs5, Zbtb14, Cib4, Grk3, Ptprm, Cd8b1,
Phrf1, Gnpda2, Arhgef9, Tagln, Polr2l, Ddb1, Lhx5, Mak16, Cdx1, Mief2, Insr, Camta2, Prelid3a, Smarca4, Or10g3b, Fndc10, Ighv1-4, Pigl, Colec12, Celsr2, Mccc2, Acot11, Rexo5, Pnpla2, Slc35g1,
Pnkp, Hrh2, Ywhab, Chrnb3, Onecut1, Guk1, Tmem128, Ifi35, Paqr8, Scgb1b3, Efhd1, Gemin7, Gm11168, Vmn1r32, Cdh26, Cma2, Paqr6, Ager, Tas1r3, Pip4k2c, Septin6, Dnajb5, Cnpy1, Gtpbp2, Mia3,
Fat2, Cxcl10, Srpk1, Rasa4, Socs3, Fundc1, Myzap, Ripor1, Stambpl1, Tusc2, Rtkn2, Cenpc1, Mdfic, Zfp341, Serpina1d, Irx5, Esrrg, Kirrel3, Paqr7, Or4k15, Spatc1, Ciapin1, Rnf138rt1, Zfp41, Spmip7,
Il21, Gm14190, Cldn9, Lgi1, Tifab, Or7g34, Ccdc121rt3, Hhatl, Lbr, Mrps26, Ppm1l, Zfp217, Ldhal6b, Fcmr, Rfng, Bag3, Or4c119, Cnot10, Krt15, Ddx49, Pgghg, Shisal2a, Nup214, Dpf2, Mill2,
Dennd1c, Nmi, Chd1, Or4a70, Ube2q2, Trim44, Txndc9, Gm10234, Hapln4, M1ap, Irf1, Gnptab, Rps15a, Coxfa4l3, H1f9, Gpr142, Efnb1, Mybpc3, Nfatc3, Alg1, Fggy, Plod2, Zfp960, Pard3b, Or5ap2,
Ap4m1, Hcar2, Atp6v0a1, Etv5, Efhb, Styxl1, Bsn, Dnajc12, Fam186a, Catsper4, Mrfap1, Kcnj1, Antxr1, Asb3, Ppig, Stx17, Tsga10, Golga2, Wnt8a, Rpgr, Rprd1b, Igsf3, Mecom, Tnfrsf12a, Ocstamp,
Timm23, L3hypdh, Cask, Oacyl, Pdgfrl, Sdf2, Cdhr2, Vipas39, Ambp, Gm21972, Erbin, Crip3, Serpinb3a, Tmbim7, Uqcrc1, Tafa5, Mbip, Rsl1, Six2, Zgpat, T, Med20, Zfp521, Eral1, Ttc21b,
Wdr13, Marchf1, Vps37c, Snx22, Ap5m1, Bcap29, Taf1a, Cutc, Rhd, Atg4b, Tspo, Eif4h, Gm15737, Ppm1d, Grk4, Palm3, Ndst1, Olfml1, Kif6, Zfp3, Actg2, Eda2r, Perm1, Focad, Nrip2,
Il18rap, Gse1, Kdelr3, Plb1, Misfa, Nup153, Urod, 9330159F19Rik, Tomm20, Slc9a5, Mapk8, Vmn1r196, Atp6v1b2, Aldh4a1, Cntn1, Kitl, Smim1, Nmb, Loricrin, Yipf6, Phf24, Sugp2, Pcdhb8, Fam229a, Ces5a,
F13b, Ccdc57, Ints8, Hspa4l, Anapc10, Rpl32, Chst4, Ccdc12, Ilf3, Ca13, Ndufs3, 2610021A01Rik, Rgs9, Ublcp1, Prkn, Phf3, Brat1, Ifne, Smpd2, Or6c2, Tsn, Spock3, Ect2, Ube2d2b, Slc2a1,
Taf7, Rxylt1, Dcp1a, H2-Eb2, Zfp112, Slc18a1, Rprd2, Blm, Dll1, Caly, Ngly1, Sox17, Atp2c2, Pabpn1l, Rfc4, Bola1, Gm20730, Prkaca, Arpc5l, Larp4b, Mthfd1l, Mt3, Agpat2, Trcg1, Spmip2,
Spata31d1d, Gtf2f2, Pxmp4, Or10ag53, Scp2d1, Scel, Gm9978, Bspry, Clec9a, Plekhd1, A230072I06Rik, Csnk1g2, Nav3, Cyp7b1, Lbx2, Ecm1, Gprin2, Hycc1, Unc5cl, Mmgt1, Uqcc2, Tekt2, Plcxd2, Ccrl2, Atp6v0e,
Cdan1, Cluh, Krtap10-4, Tpm2, Plac8l1, Nol7, Lgi3, Spag9, Naaladl2, Plxdc2, Zfp146, Taf6l, Doc2b, Pdxp, Mccc1, Rasd1, Gpbp1, Phf5a, Slc50a1, Eri2, Cars1, Gtpbp8, Cpb2, Tapbpl, Prom1,
Snrpb2, Gfra2, Dyrk4, Or51r1, Pcsk9, Mbnl3, Osbpl2, Man1a, Nsd3, Nsd1, Fcgbpl1, Rgs13, Commd1, Shisa5, Gm1587, Dab2, Slfn9, Pax1, Acss2, Fam204a, Nlrp6, Dhdds, Sec14l5, Ipo9, P2ry6,
Nt5c3b, Otog, Lamb2, Tfpi2, Amd1, Rarres2, Adamts5, Magi3, C1rb, Flywch2, Lctl, Dnai2, Il1r2, Traj53, Dlg1, Rras, Mapkapk5, Cdkl3, Sds, Pten, Zdhhc19, Nutm1, Rfpl4b, Dock4, Rcor2,
Stxbp5l, Egfr, Uggt1, Nusap1, Slc60a2b, Rrp8, Sult1b1, Vnn1, Bpgm, Sri, Rab11fip4, Dusp16, Ren1, Impa2, Marchf7, H2-DMb2, Gtf3c1, Pank4, Sowahb, Clec11a, Cpap, Bzw1, Or1e34, Tmem94, Ctxnd2,
Tsga13, Ecscr, Vopp1, Gba2, Itgb5, Arhgap23, Drc1, Vmn1r203, Ttc4, Ap1m1, Tnxb, Vdac3, Lpar5, Btla, Xylb, Slc16a7, Dusp3, Kcnab1, Cyp8b1, Atp1a2, 1110004F10Rik, Fmc1, Rpl13, Try5, Sez6,
Med14, Ddhd2, Phc3, Kctd10, Man1c1, Gm9881, Cox4i2, Cftr, Trim71, Xkrx, Aars1, Nrsn1, Sfmbt1, Cxcr2, Bcas2, Rpl31, Nudt13, Qng1, Tysnd1, Smim29, Zfp771, Zbtb42, Ppp3cc, Ttc23l, Or4f14b,
Mrpl20, A930004D18Rik, Sord, Ctcfl, Gm20441, Gata3, Kank3, Opn5, Tpra1, Mex3a, Vmn2r108, Bmpr1a, Mtfr1, Gm5134, Rbm24, Stt3b, Rgs6, Rgs16, Bysl, Suclg2, 1700012A03Rik, Asns, Frmd7, Meaf6, Satb1,
Ppp2r5b, Sprr2i, Spats2, Prrc2c, Eef1d, Smarce1, Mettl5, Magi1, Guca1b, Macf1, Eif4g3, Anpep, Ssbp4, Plcb1, Arid4a, Kap, Itpripl1, Myh11, Trgv7, Zc3h11a, Acaca, Zfp423, Syne4, Pdp1, Cldn23,
Lypd1, Stox2, Or11h4, Arf1, Degs2, Hdac7, Rpusd3, Rad51ap2, Ginm1, Dnajc19, Pole4, Mthfd2, Chgb, Atg16l1, Fam89b, Ccdc13, Hmgb1, Ndufa5, Pafah2, Ifna15, Ebp, Ccdc201, Sim1, Ptk6, Traj23,
Lysmd3, Serpinb9g, Wfdc21, Mtif3, Ryr3, Nqo1, Rell1, Chd9, Cfap65, Usp24, Bbs10, Camk2a, Tspan14, Lrrc49, Msx1, Fbp2, Ccdc85b, Dcn, Enpp5, Slc25a28, Tcf23, Zfp160, Lypd8, Fkbp5, Nudt18,
Slc35b2, Ceacam16, Stmn3, Pde5a, Phyhd1, Abcb1a, Gtf3c4, Cdh16, Samsn1, Aplf, Ttll12, Bcl2a1a, Pbdc1, Bak1, Vmn1r88, Rpl35a, Hoxc11, Ttc19, Or52p1, Ovol1, B3gnt4, Acot8, Krtap12-20, Ciao1, Polr3e,
Slco1c1, Neurl4, Tmem253, Ptpru, Mtrex, Zik1, Srsf6, Marchf2, Fgf20, Shoc2, Pcdhga9, Tmem242, Or6d15, Pclaf, Gsx1, Glt1d1, Plag1, Cblc, B3gnt9, Igsf9, Gins1, Mrpl15, Itih2, 7530416G11Rik, Xrcc2,
Rrs1, Cenpi, Gcdh, Glyat, Acadsb, Ints4, Prrc1, Pex11g, Ppp1r11, Tarbp2, Deaf1, Mterf3, Metap2, Siva1, Slc25a18, Lypd10, Gm10277, Fgd3, Iars2, Eln, Tagap1, Plaur, Adam1a, Zpr1, Rora,
Gtf3a, Cyp3a11, Tlx2, Slc36a4, Tmed9, Serpine3, Sh3pxd2b, Hsd3b7, Tuft1, Zfp334, Snx12, Epm2aip1, H2ac11, Gdf2, Foxp1, Vldlr, Nemp2, Exd1, Mims1, Brwd3, Trip11, Hmmr, Muc5ac, Coxfa4, Pms1,
Shmt1, Txnl4a, Elp6, Sav1, Vps26c, Ppfia1, Irag1, Cd2ap, Ccdc69, Polr2d, Ptprg, Pias1, Wdfy3, Kctd3, Fktn, Bhlhe22, Caln1, Crot, Kcnip1, Tex54, Haus1, Bcl11a, Nynrin, Ribc2, Lrrc30,
Tmem221, Ahcy, Rbm12b2, Krtap4-8, Hdac1, Letm2, Ubxn2a, Slc35c1, Zfp54, Slfn8, Slc25a31, Cth, Nsg1, Klhl2, Tmem33, Dact1, Nelfa, Fpr1, Gpbp1l1, Scarf1, Gas2, Pkhd1, Ints10, Slc22a15, Leap2,
Nin, Adra1d, Tbc1d14, Tnfrsf11a, Tcf21, Mefv, Zbtb10, Prkca, Rheb, Polr1b, Dusp1, Commd9, Xpc, Pde4dip, Gtf2h3, Lmntd2, Hoxb4, Pcdh17, Ikzf4, Prpf19, Map3k3, Hbq1a, Shld1, Cnp, Ppat,
Zfp362, Spa17, Ehd4, Lbhd1, Crlf3, Zp1, Or14c45, Inppl1, Omt2b, Clec18a, Chrna9, Zfp599, Pip5kl1, Vps13a, Srgap1, Rpl37a, Gm21981, Nos1, Tmc8, Vmn2r84, Prdx1, Fzd10, Agr2, Frat2, Fnip1,
Hnrnpa3, Sppl2b, Fbxw5, Dtx1, Cdc50c, Tlr7, Scube1, Tbce, A630073D07Rik, Pgap2, Washc2, Caprin2, Atp1b2, Hscb, Stat3, Shank2, Cd44, Nipa2, Ang2, Prtg, Cdh2, Naa16, Ptcd3, Ccdc182, E330034G19Rik,
Pygb, Scn3a, Zfp770, Cdc42bpg, Ankle2, Coq10b, H2ax, Trpv5, Ppp1r3f, Caps2, Sncaip, Mipol1, Ap1m2, Syndig1l, Kncn, Got2, Ube2a, Or10z1, Apoe, Sephs2, Fcor, Pacc1, Chia1, Brme1, Cd300ld3,
Cfap97d1, Ldlr, Chrna2, Ypel5, Pdgfra, Zfp985, Trim66, Fstl3, Nat8l, Calr, Rabgap1l, Arhgap26, Map3k15, Zrsr2, Ct55, Krt2, Ccng1, Pou5f2, Cpne1, Or52e3, F3, Homer2, Gpn1, Zfp618, Zfp553,
Timmdc1, Atg4a, Timm22, Smim15, Iba57, Rsph10b, Ndnf, Polr2h, Shc1, Fam47e, 1700122O11Rik, Nphp3, Fyco1, Or8g50, Ift25, Prdx4, Cpe, Rdh19, Brpf3, Ushbp1, Cped1, Gstt2, Nt5c2, Or12d12, Mocos,
Spats1, Vmn1r28, C1s2, Lama4, Tns3, Chml, Mfap1a, Bola3, Higd1a, Dclre1c, Rin3, Dnajc4, Nat8, Chd8, Recql, Nol9, Eif2s3y, Prss21, Elp4, Or4a76, Trpc5, Lrrc40, Tdrd1, Mob1a, Nudt19,
Atp10d, Rock1, Prkab1, Col27a1, Vmn1r82, Ethe1, Bend7, Mars2, Fbxo5, Fndc11, Pcgf2, Atox1, Tbx18, Cd8a, Alkbh3, Cd209g, Gle1, Qtman, Ighd, Ints3, Cd52, C4b, Tas2r103, Gimap8, Wnt2b,
Pced1a, Npr1, Ankrd13d, Gli2, Lama3, Zp3, Crp, Pitpnm2, Plbd1, Prkrip1, Ptpn23, Nid1, Grm4, Or52s1b, Dcaf6, Rmdn2, Sprr2e, Slc7a9, Lmo1, Btf3l4, Zfp317, C1d, Dnajc24, Pmpcb, Tnfsf4,
Cln3, Ifi47, Rpl12, Ighv15-2, Pus7, Ear2, Nudt3, Gch1, Kctd13, Zmiz2, Ighd1-1, Ebna1bp2, Bcam, Miga2, Snrnp70, Celf4, Osgin2, Agk, Rab8b, Ap1ar, Kcnv1, Tspan3, Ptprt, Aimp2, Fmod,
Dact2, Dhx36, Tmem177, Iqce, Vps13b, Mtus2, Slc6a9, Epha3, Tars1, Eng, Ddr2, Chad, Spata1, Vti1a, Gja6, Ccdc163, Col16a1, Tmem184a, Or5ac24, Khnyn, Pop7, Or4c103, Blzf1, Vhl, Atxn1l,
Ank3, Trav14-3, 4921508M14Rik, Gm14548, Trip12, Clcn2, Spata6l, Gm44503, Zfp764l1, Rusf1, Mmp19, Bin3, Rnf11, Serpina10, Cmtm6, Fgf13, Cd200r3, Adcy9, Orc6, Pla2g4f, Uqcc3, Arc, Fbxl6, Gm6569, Sik1,
Ccnd1, Bag5, Ca4, Tmem263, Ero1a, Tgm5, Zbtb39, Smim30, S1pr5, Naaa, Surf2, Gzmb, Ppp2r5c, Znrd2, Psen1, Niban2, Vars2, Hnrnpm, Rnf40, Lipo4, Rbpms2, Awat2, Lca5, Pappa, U2surp,
Itgb1, Ssbp3, Tex19.1, Sart3, Or9q1, Mgat1, Blvrb, Dctpp1, Mtdh, Isg20l2, Lin7a, Gm17387, Akt2, Fbxo39, Dhtkd1, Arl10, Nfkb2, Ccnk, Tzmp1, Txndc5, Cmtr2, Pmel, Rasa2, Rtbdn, Npb,
Rassf8, Slc1a1, 9130230L23Rik, Prkg2, Ip6k1, Fat1, Zdhhc14, Krcc1, Ggta1, Rhoq, Polr1e, Pcdhb13, Adgrg6, Slc8b1, Krtap4-25, Lamb3, Zfp750, Ascl4, Cyfip2, Cby1, Uqcc1, Tdrd9, Slc35e4, Zfp383, Aadacl2fm2,
Slc25a30, Psma7, Cdpf1, Ntn3, Or8g33, Igbp1b, Atf5, Dpep1, Cdc6, Fxr1, Doc2a, Was, Or8b9, Ttll9, Abcc4, Tmem123, Zfr2, Nudt7, Rpl14, Ilk, Psmb3, Or13f5, Zfp275, Sphk1, Oc90,
Serpinb6b, Tcea1, Cntrob, Gm17364, Phax, Traj26, Cldnd2, Mnt, Ing5, Krtap5-3, Traj5, Gpatch8, Clec16a, Rnf20, App, Stk39, Gucy2c, Rabggta, Dock1, Sephs1, Idi1, Nme3, Nudc
